Macrophages, Immune_plus
Homo sapiens, ScType database

Tissue: Immune_plus

Expressed markers (17):
- CCL18 (C-C motif chemokine ligand 18)
- CD14 (CD14 molecule)
- CD163 (CD163 molecule)
- CD32
- CD68 (CD68 molecule)
- CD80 (CD80 molecule)
- CD86 (CD86 molecule)
- CSF1R (colony stimulating factor 1 receptor)
- FCGR1A (Fc gamma receptor Ia)
- FCGR3B (Fc gamma receptor IIIb)
- GCA (grancalcin)
- HLA-DR
- ITGAM (integrin subunit alpha M)
- ITGAX (integrin subunit alpha X)
- MRC1 (mannose receptor C-type 1)
- MSR1 (macrophage scavenger receptor 1)
- PF4 (platelet factor 4)

Markers expected to be absent (1):
- NCAM1 (neural cell adhesion molecule 1)
